Organism: Sus scrofa
Source: Gene Ontology annotations
Aspect: biological process
Evidence codes: IBA biological aspect of ancestor; IEA electronic annotation; ISS sequence or structural similarity

Genes annotated directly (4):
- APP (amyloid beta precursor protein): involved in, ISS
- PPP1R1B (protein phosphatase 1 regulatory inhibitor subunit 1B): involved in, IBA
- QRFP (pyroglutamylated RFamide peptide): involved in, IBA; IEA
- SOD1 (superoxide dismutase 1): involved in, ISS

Genes annotated directly: involved in, IEA (7):
CNTN1, GRM1, GRM6, HTR2C, OPRK1, SLC1A1, TMBIM4

Further genes annotated to more specific terms (27):
- APOE (apolipoprotein E)
- ARRB2 (arrestin beta 2)
- BTBD9 (BTB domain containing 9)
- CIART (circadian associated repressor of transcription)
- CRBN (cereblon)
- DMRT1 (doublesex and mab-3 related transcription factor 1)
- DMRT2 (doublesex and mab-3 related transcription factor 2)
- DMRT3 (doublesex and mab-3 related transcription factor 3)
- DMRTA1 (DMRT like family A1)
- DMRTA2 (DMRT like family A2)
- DMRTC2 (DMRT like family C2)
- DRD4 (dopamine receptor D4)
- EGR1 (early growth response 1)
- EN1 (engrailed homeobox 1)
- ID2 (inhibitor of DNA binding 2)
- INPP5F (inositol polyphosphate-5-phosphatase F)
- KCND2 (potassium voltage-gated channel subfamily D member 2)
- LRRK2 (leucine rich repeat kinase 2)
- MC3R (melanocortin 3 receptor)
- NCOA2 (nuclear receptor coactivator 2)
- OTOP1 (otopetrin 1)
- PAFAH1B1 (platelet activating factor acetylhydrolase 1b regulatory subunit 1)
- PLN (phospholamban)
- PUM1 (pumilio RNA binding family member 1)
- SEZ6L (seizure related 6 homolog like)
- SEZ6L2 (seizure related 6 homolog like 2)
- USP2 (ubiquitin specific peptidase 2)

GO term: locomotory behavior
The specific movement from place to place of an organism in response to external or internal stimuli. Locomotion of a whole organism in a manner dependent upon some combination of that organism's internal state and external conditions.
Identifier: GO:0007626
Synonyms: behavior via locomotion; locomotion in response to stimulus; locomotory behavioral response to stimulus; locomotory behaviour; locomotory behavioural response to stimulus
Parent terms: is a behavior
Child terms with annotated genes: adult locomotory behavior (15); locomotory exploration behavior (4); swimming behavior (1); locomotor rhythm (8); walking behavior (1)
